Organism: Homo sapiens
Source: Gene Ontology annotations
Aspect: molecular function
Evidence codes: TAS traceable author statement

Genes annotated directly (1):
- SLC17A5 (solute carrier family 17 member 5): enables, TAS

GO term: glucuronate transmembrane transporter activity
Enables the transfer of glucuronate from one side of a membrane to the other. Glucuronate is the uronic acid formally derived from glucose by oxidation of the hydroxymethylene group at C-6 to a carboxyl group.
Identifier: GO:0015135
Parent terms: is a uronic acid transmembrane transporter activity
Child terms with annotated genes: D-glucuronate transmembrane transporter activity (1)
